Dihydropyrimidinase deficiency
Homo sapiens, Harmonizome dataset ClinVar Gene-Phenotype Associations

Dihydropyrimidinase (DPD) deficiency is a very rare pyrimidine metabolism disorder with a variable clinical presentation including gastrointestinal manifestations (feeding problems, cyclic vomiting, gastroesophageal reflux, malabsorption with villous atrophy), hypotonia, intellectual deficit, seizures, and less frequently growth retardation, failure to thrive, microcephaly and autism. Asymptomatic cases are also reported. DPD deficiency increases the risk of 5-FU toxicity. (Orphanet Rare Disease Ontology, Orphanet_38874)

Link: http://www.omim.org/entry/222748
Set type: phenotype
Association: gene-phenotype associations by crowd-sourced curation
Measurement: genetic association by literature curation

Genes (1):
DPYS
